Gene set: Overview of proinflammatory and profibrotic mediators
Species: Homo sapiens
Database: Harmonizome dataset WikiPathways Pathways 2024
Link: https://www.wikipathways.org/pathways/WP5095.html
Set type: pathway
Association: protein-pathway associations from curated pathways
Measurement: association by literature curation

Genes (129):
AREG CCL1 CCL11 CCL13 CCL14 CCL15 CCL16 CCL17 CCL18 CCL19 CCL2 CCL20 CCL21 CCL22 CCL23 CCL24 CCL25 CCL26 CCL27 CCL28 CCL3 CCL3L1 CCL3L3 CCL4 CCL4L1
CCL4L2 CCL5 CCL7 CCL8 CNTF CSF1 CSF2 CSF3 CTF1 CX3CL1 CXCL1 CXCL10 CXCL11 CXCL12 CXCL13 CXCL14 CXCL16 CXCL17 CXCL2 CXCL3 CXCL5 CXCL6 CXCL8 CXCL9 EBI3
EPO IFNA1 IFNA10 IFNA13 IFNA14 IFNA16 IFNA17 IFNA2 IFNA21 IFNA4 IFNA5 IFNA6 IFNA7 IFNA8 IFNB1 IFNG IFNK IFNL1 IFNL2 IFNL3 IFNW1 IL10 IL11 IL12A IL12B
IL13 IL15 IL17A IL17B IL17C IL17D IL17F IL18 IL19 IL1A IL1B IL1RN IL2 IL20 IL21 IL22 IL23A IL24 IL25 IL26 IL27 IL3 IL31 IL33 IL36A
IL36B IL36G IL36RN IL37 IL38 IL4 IL5 IL6 IL7 IL9 LIF LTA MMP1 MMP3 MMP9 NFKB1 OSM PF4 PF4V1 PPBP SPP1 TGFB1 TNF TNFSF13 TNFSF13B
TSLP VEGFA XCL1 XCL2
